Organism: Homo sapiens
Source: DisGeNET, all sources
Class: Finding

Score 0.1 to 0.3 (8):
CLCNKB SLC26A3 KCNJ1 NR3C2 SCNN1A SCNN1B SCNN1G SLC12A1

Disease: Hyperactive renin-angiotensin system
UMLS: C1846345
